Organism: Homo sapiens
Source: Harmonizome dataset PFOCR Pathway Figure Associations 2023
Set type: pathway

Genes (8):
- IRAK4 (interleukin 1 receptor associated kinase 4)
- TRAF6 (TNF receptor associated factor 6)
- TOLLIP (toll interacting protein)
- MYD88 (MYD88 innate immune signal transduction adaptor)
- MAL (mal, T cell differentiation protein (MAL blood group))
- IRAK1 (interleukin 1 receptor associated kinase 1)
- CD14 (CD14 molecule)
- TIRAP (TIR domain containing adaptor protein)

Gene list: PMC1899305__F7
GM-CSF Regulates a PU.1-Dependent Transcriptional Program Determining the Pulmonary Response to LPS (Pathway Figure Optical Character Recognition, )
Study: PMC1899305
Link: https://pfocr.wikipathways.org/figures/PMC1899305__F7.html
